microRNA set: NF-kappaB complex
Species: Homo sapiens
Database: miEAA, miRPathDB GO Cellular component mature

microRNAs (1):
hsa-miR-1303
